ZNF112 (zinc finger protein 112)
Homo sapiens, TransmiR v3, ChIP-seq

Level 1: binding at a predicted promoter (3):
- hsa-mir-12136
- hsa-mir-8089
- hsa-mir-6724-3

Level 2: binding at a promoter supported by high-throughput data (1):
hsa-mir-6866
